Meckel syndrome 1
Danio rerio, Alliance of Genome Resources disease annotations

A Meckel syndrome that has material basis in an autosomal recessive mutation of the MKS1 gene on chromosome 17q22.

Identifier: DOID:0070115
Synonyms: dysencephalia splachnocystica; dysencephalia splanchnocystica; Gruber syndrome; Meckel-Gruber syndrome, type 1; Meckel syndrome type 1; Meckel syndrome type1
Parent terms: is a Meckel syndrome; is a polycystic kidney disease; is a Encephalocele; is a Ciliary Motility Disorders
Evidence codes: IEA electronic annotation

Associated genes (1):
- mks1 (MKS transition zone complex subunit 1): implicated via orthology, IEA based on MKS1 (Hsa)
